# negative regulation of antibacterial peptide production

Organism: Macaca mulatta
Source: Gene Ontology annotations
Aspect: biological process
Evidence codes: IEA electronic annotation

Any process that stops, prevents, or reduces the frequency, rate, or extent of antibacterial peptide production.

Genes annotated directly (1):
- SPINK5 (serine peptidase inhibitor Kazal type 5): involved in, IEA

Identifier: GO:0002787
Synonyms: down regulation of antibacterial peptide production; down-regulation of antibacterial peptide production; downregulation of antibacterial peptide production
Parent terms: is a negative regulation of antimicrobial peptide production; is a regulation of antibacterial peptide production; is a negative regulation of defense response to bacterium
Regulates: negatively regulates antibacterial peptide production
Child terms with annotated genes: negative regulation of antibacterial peptide biosynthetic process (1)
